GO term: hormone activity
Species: Xenopus tropicalis
Database: Gene Ontology annotations
Description: The action characteristic of a hormone, any substance formed in very small amounts in one specialized organ or group of cells and carried (sometimes in the bloodstream) to another organ or group of cells in the same organism, upon which it has a specific regulatory action. The term was originally applied to agents with a stimulatory physiological action in vertebrate animals (as opposed to a chalone, which has a depressant action). Usage is now extended to regulatory compounds in lower animals and plants, and to synthetic substances having comparable effects; all bind receptors and trigger some biological process.
Identifier: GO:0005179
Parent terms: is a receptor ligand activity
Child terms with annotated genes: gonadotropin hormone-releasing hormone activity (1); neuropeptide hormone activity (23); thyrotropin-releasing hormone activity (1); pituitary adenylate cyclase activating polypeptide activity (1); growth hormone-releasing hormone activity (1); follicle-stimulating hormone activity (2); corticotropin-releasing hormone activity (2); melanin-concentrating hormone activity (1)
Aspect: molecular function
Evidence codes: IBA biological aspect of ancestor; IEA electronic annotation; ISS sequence or structural similarity

Genes annotated directly (2):
- bglap (bone gamma-carboxyglutamate protein): enables, ISS
- c1qtnf12 (C1q and TNF related 12): enables, ISS; IBA

Genes annotated directly: enables, IEA; IBA (18):
adm, epo, gcg, gh2, gphb5, igf1, ins, lep, lhb, LOC100497196, LOC100498019, nppb, nppc, pomc, prl, prl.2, pthlh, tshb

Genes annotated directly: enables, IEA (48):
adcyap1, adm2, adm5, apln, calcb, cck, cga, crh, crh.2, fshb, gal.2, gast, gh1, ghrh, gip, gnrh1, gnrh2, gpha2, iapp, igf2, igf3, inhba, inhbc, inhbc.2, insl3,
insl5, LOC100486511, LOC100495918, LOC116408818, LOC116409856, LOC116411701, LOC116411705, nppa, npy, prlh2, pyy, retn.3, rflb, rln3, sct, sst, stc1, stc2, thpo, ucn, ucn3, vip, xt6l

Genes annotated directly: enables, IBA (4):
edn1, edn2, edn3, metrnl

Further genes annotated to more specific terms (18):
- agrp (agouti related neuropeptide)
- avp (arginine vasopressin)
- cartpt (CART prepropeptide)
- cartptl (CART prepropeptide like)
- gal (galanin/GMAP prepropeptide)
- ghrl (ghrelin)
- hcrt (hypocretin (orexin) neuropeptide precursor)
- LOC100492550 (cocaine- and amphetamine-regulated transcript protein)
- LOC116406645 (cocaine- and amphetamine-regulated transcript protein-like)
- LOC116406646 (cocaine- and amphetamine-regulated transcript protein-like)
- MGC145330 (uncharacterized protein MGC145330)
- npff (neuropeptide FF-amide peptide precursor)
- nts (neurotensin)
- oxt (oxytocin/neurophysin I prepropeptide)
- pmch (pro-melanin concentrating hormone)
- qrfp (pyroglutamylated RFamide peptide)
- trh (thyrotropin-releasing hormone)
- vgf (VGF nerve growth factor inducible)
